Abnormal Oculomotor Nerve Morphology MP:0001061
Mus musculus, Enrichr library MGI Mammalian Phenotype Level 4 2024

Set type: genes associated with a phenotype
Resource: http://www.informatics.jax.org/

Genes (9):
- Otx2 (orthodenticle homeobox 2)
- Sema3f (sema domain, immunoglobulin domain (Ig), short basic domain, secreted, (semaphorin) 3F)
- Nrp2 (neuropilin 2)
- Nr6a1 (nuclear receptor subfamily 6, group A, member 1)
- Efnb1 (ephrin B1)
- Col4a2 (collagen, type IV, alpha 2)
- Kif21a (kinesin family member 21A)
- Tubb3 (tubulin, beta 3 class III)
- Phox2a (paired-like homeobox 2a)
